Long Nose
Homo sapiens, Harmonizome dataset DisGeNET Gene-Phenotype Associations

Distance from nasion to subnasale more than two standard deviations above the mean, or alternatively, an apparently increased length from the nasal root to the nasal base. (Human Phenotype Ontology, HP_0003189)

Link: https://www.disgenet.org/browser/0/1/0/C1839798
Set type: phenotype
Association: gene-phenotype associations curated from genetic association studies
Measurement: genetic association by data aggregation from genome-wide association and other genetic association studies

Genes (28):
- ABL1 (ABL proto-oncogene 1, non-receptor tyrosine kinase)
- GJA1 (gap junction protein alpha 1)
- ASXL3 (ASXL transcriptional regulator 3)
- ACTB (actin beta)
- TWIST1 (twist family bHLH transcription factor 1)
- JAG1 (jagged canonical Notch ligand 1)
- NBN (nibrin)
- SOX11 (SRY-box transcription factor 11)
- AP1S2 (adaptor related protein complex 1 subunit sigma 2)
- ACTG1 (actin gamma 1)
- MED12 (mediator complex subunit 12)
- NOTCH2 (notch receptor 2)
- AP4E1 (adaptor related protein complex 4 subunit epsilon 1)
- OPHN1 (oligophrenin 1)
- SLC9A6 (solute carrier family 9 member A6)
- NOG (noggin)
- KAT6B (lysine acetyltransferase 6B)
- PIEZO2 (piezo type mechanosensitive ion channel component 2)
- SATB2 (SATB homeobox 2)
- SOX18 (SRY-box transcription factor 18)
- ABCC9 (ATP binding cassette subfamily C member 9)
- THOC6 (THO complex subunit 6)
- PIGS (phosphatidylinositol glycan anchor biosynthesis class S)
- BPTF (bromodomain PHD finger transcription factor)
- SETD2 (SET domain containing 2, histone lysine methyltransferase)
- POLE (DNA polymerase epsilon, catalytic subunit)
- FGFR2 (fibroblast growth factor receptor 2)
- XRCC4 (X-ray repair cross complementing 4)
